molecular adaptor activity
Escherichia coli K-12, Gene Ontology annotations

The binding activity of a molecule that brings together two or more molecules through a selective, non-covalent, often stoichiometric interaction, permitting those molecules to function in a coordinated way.

Identifier: GO:0060090
Synonyms: binding, bridging
Parent terms: is a molecular_function
Child terms with annotated genes: protein-macromolecule adaptor activity (6)
Aspect: molecular function
Evidence codes: EXP inferred from experiment; IBA biological aspect of ancestor; IDA direct assay

Genes annotated directly (8):
- accB (biotin carboxyl carrier protein): enables, EXP PMID:23499019
- aceE (pyruvate dehydrogenase E1 component): enables, EXP PMID:11955070
- rapZ (RNase adaptor protein RapZ): enables, IDA PMID:23475961; IDA PMID:26531825; IBA
- rne (ribonuclease E): enables, EXP PMID:29136196
- rseA (anti-sigma-E factor RseA): enables, EXP PMID:18421143
- sspB (ClpXP protease specificity-enhancing factor): enables, EXP (has input clpX) PMID:14536075
- trpA (tryptophan synthase subunit alpha): enables, EXP PMID:15451433; EXP PMID:15667212
- uspC (universal stress protein C): enables, IDA PMID:19101563; IDA PMID:19589130

Further genes annotated to more specific terms (6):
- bamE (outer membrane protein assembly factor BamE)
- ftsA (cell division protein FtsA)
- IF-2
- infA (translation initiation factor IF-1)
- mipA (MltA-interacting protein)
- nlpI (lipoprotein NlpI)
